# PMC9314667-Table 1.xlsx-Regulons-ATF5 ATF5

Organism: Homo sapiens
Source: Enrichr library Rummagene transcription factors
Set type: gene sets mined from supplementary tables of open-access papers
Resource: https://rummagene.com/

Genes (979):
AAK1, ABCB8, ABCF2, ABCF2-H2BK1, ABCG2, ABHD11, ABHD5, ABLIM1, ACAA1, ACO1, ACOT13, ACSL4, ACTG1, ACTN1, ACTR1B, ADAM9, ADAMTS12, ADAMTS6, ADM, AGPAT4, AGRN, AGTPBP1, AHI1, AHR, AKAP11,
AKAP8, AKT1, AKT2, ALCAM, ALKBH5, ALPK2, AMIGO2, AMN1, AMOTL2, AMPD3, ANAPC11, ANKRD1, ANKRD12, ANKRD52, ANO10, ANTXR2, AOPEP, AP1G1, AP2A2, AP2B1, AP2M1, APBB2, APOL1, APOL2, APOL3,
APOL4, ARF6, ARFGEF1, ARFGEF2, ARHGAP23, ARHGAP24, ARHGEF10, ARHGEF12, ARIH2, ARL2BP, ARL4C, ARL6IP1, ARRDC3, ARSJ, ASAP2, ASCC3, ASL, ASPHD1, ATF3, ATF5, ATG101, ATG4A, ATG5, ATG7, ATL2,
ATL3, ATP10D, ATP13A3, ATP1B1, ATRX, ATXN1L, AZIN1, B3GNT5, BABAM2, BACH2, BAG5, BAHD1, BAP1, BASP1, BAX, BAZ1A, BBS7, BCAR1, BCL3, BCL9L, BCR, BDKRB1, BEND6, BEX1, BEX2,
BFSP1, BHLHE40, BIRC2, BLCAP, BRD2, BZW1, C1GALT1, CAB39, CACNA1C, CALM2, CALM3, CAMK1, CAMK2D, CAMK2G, CAMTA2, CAP2, CAPN1, CBR3, CBX8, CCBE1, CCDC124, CCDC148, CCDC85C, CCDC86, CCN1,
CCN2, CCNK, CCNYL1, CCNYL2, CCNYL3, CD2AP, CD2BP2, CDC25C, CDC42EP1, CDC50A, CDH4, CDHR3, CDK6, CDKN2C, CDR2, CDS1, CDV3, CENPE, CENPM, CENPN, CEP55, CEP57L1, CFAP20DC, CFAP68, CFL2,
CHD1, CHMP4B, CHMP4BP1, CHMP6, CHN1, CHPF2, CHUK, CIRBP, CITED2, CLASP1, CLASP2, CLCN4, CLDND1, CLK1, CLSTN3, CLTB, CLTC, CMKLR2, CMTM3, CNKSR3, CNN2, CNOT3, CNOT7, CNTROB, COL12A1,
COL5A1, COLEC10, COPB1, COQ10B, CORO2B, CRADD, CRAT, CREB1, CREB3, CREB3L2, CREB5, CRKL, CSNK1A1, CSNK1G2, CSRP1, CTDSPL, CTU2, CUL4B, CUL5, CUX1, CYB561, CYLD, CYP20A1, CYTH1, DAP,
DAPK3, DCAF1, DCTN3, DCTN4, DDA1, DDAH1, DDX60, DEF8, DEGS1, DENND2A, DENND5A, DGKZ, DIAPH3, DICER1, DIDO1, DIO2, DIS3L, DKK1, DLGAP4, DNAJA2, DNAJB2, DNAJB4, DNTTIP1, DOP1B, DPF2,
DPYSL3, DRAM1, DRD2, DSG2, DST, DSTN, DTL, DTNA, DUSP1, DVL1, DVL1P1, DYNC1I2, DYNLL1, DYNLL2, DYRK1A, DYSF, E2F3, E2F7, EBAG9, ECE2, EEF1A2, EEF1D, EFNA5, EFR3A, EGFR,
EHD1, EIF4A2, EIF5, EIF5A, EIF5AL1, ELAPOR1, ELAVL1, ELF1, ELL2, ELOVL6, ELP1, ENAH, ENTPD4, EPHA2, EPHB2, EPHX1, EPN1, ERRFI1, ESM1, ESS2, ESYT1, EXOC2, EXT1, EZR, F3,
FAM120A, FAM131A, FAM168B, FAM20C, FAM24A, FAM24B, FAM3C, FAM50A, FAM53C, FAM91A1, FAT1, FBLIM1, FBXL3, FBXO34, FBXO8, FBXW2, FGF1, FGF13, FHL2, FHL3, FIGN, FIGNL1, FLNA, FLNC, FOSL2,
FOXA1, FOXD1, FOXG1, FOXN3, FOXO3, FOXP1, FOXP4, FSTL3, FURIN, FZR1, GADD45A, GALNT11, GAS6, GATA6, GATD1, GCNT2, GDA, GEM, GFRA1, GLIPR1, GNA12, GNAI2, GNPNAT1, GOLPH3, GOLT1B,
GOT1, GPC1, GPCPD1, GPX8, GRAMD2B, GRB2, H2BC11, H2BC13, H2BC5, H3-3A, H3-5, HAPSTR1, HAUS2, HBS1L, HDAC9, HDLBP, HEBP2, HHIP, HIKESHI, HIPK1, HIVEP2, HMGXB4, HNRNPD, HNRNPL, HNRNPU,
HOMER3, HOXA3, HOXA5, HOXB7, HOXC6, HOXC9, HPCAL1, HRH1, HSF1, HSF2BP, HSPA4L, HSPB7, HTATIP2, ICE2, ID1, IDH3A, IER2, IFNAR1, IFRD1, IGF2R, IKBKB, IL15, IL1B, IL6ST, IMPDH1,
ING3, INHBB, INO80, INPP5A, INSIG1, INSIG2, INTS6, IP6K1, IRF2BP2, IRGQ, IRS1, ISOC2, ITGA3, ITGAV, ITGBL1, JAG1, JDP2, JOSD2, JPT1, JUN, JUND, KAT5, KCNK6, KCNMA1, KCTD1,
KCTD12, KDELR1, KDELR2, KEAP1, KIAA2013, KIF3C, KLC1, KLF10, KLHL12, KLHL21, KLHL4, KPNA4, KRT80, LACTB, LANCL1, LANCL2, LARP6, LARP7, LASP1, LCLAT1, LENG8, LETM2, LHX4, LIF, LIMA1,
LIMS1, LIN52, LMBR1, LMNB2, LMO7, LOX, LPAR1, LPIN2, LPP, LRCH1, LRP10, LRRC42, LRRC59, LRRFIP1, LTBP1, LYPLAL1, LYRM2, MAD2L2, MAFK, MAGEA10, MAGEA11, MAGEA3, MAGEA4, MAGEA6, MAGEA8,
MAGEA9, MAGEA9B, MAMLD1, MAP1B, MAP1LC3B, MAP1LC3B2, MAP2K1, MAP3K9, MAPK1IP1L, MAPRE1, MAPRE2, MARCKS, MAST4, MATCAP2, MAX, MBD2, MBD3, MBIP, MBNL1, MCFD2, MCRIP2, MCUB, MDC1, MED30, METTL1,
METTL5, MEX3C, MFN2, MICALL2, MIDN, MKNK2, MMGT1, MMP1, MRM3, MRPL14, MRPL27, MRPL4, MSRA, MSRB3, MT1X, MT2A, MTCH1, MTHFD2L, MTRF1L, MXRA7, MYADM, MYBL2, MYH9, MYO6, MYPN,
NAMPT, NANP, NAPA, NAPEPLD, NAT14, NCAPH, NCK1, NCOA5, NDC80, NDST1, NDUFA10, NDUFB2, NECTIN2, NEK6, NETO2, NF2, NFIX, NFKBIB, NIBAN1, NINJ1, NIPA2, NKRF, NMNAT2, NOL9, NPEPPS,
NPTX1, NR2C2AP, NR2F2, NR3C1, NRDC, NRG1, NRIP1, NRIP3, NRP1, NSD2, NUAK1, NUP188, NUP214, NUP50, NUP98, ODC1, ODF2, ODR4, OGA, OPA3, OPTN, ORAI1, ORAI2, ORC2, ORMDL3,
OSBPL1A, OSBPL8, OSTF1, OTUD4, OXR1, OXTR, P3H2, PABPN1, PAF1, PAFAH1B2, PAK2, PALLD, PALS1, PAQR3, PARD6B, PARP2, PARP6, PCDH7, PCDHGA7, PCGF3, PCGF5, PCNX1, PCYT2, PDGFC, PDHX,
PDXK, PDZD8, PEA15, PEG10, PELO, PFN1, PGS1, PHACTR2, PHF20L1, PHLDA1, PHLDB1, PHLPP2, PIAS3, PILRB, PINK1, PKD1, PKP3, PKP4, PLAGL1, PLAU, PLAUR, PLEKHB2, PLEKHM1, PLK4, PLOD2,
PLPP1, PLPP5, PLRG1, PLXNB2, PMAIP1, PMEPA1, PMM1, PNPLA2, POFUT1, POLE4, POM121, POM121B, POM121C, PON2, POP4, PPIF, PPIG, PPM1A, PPP1R12C, PPP1R14A, PPP1R15B, PPP1R1C, PPP1R2, PPP1R2B, PPP1R2P1,
PPP2CA, PPP2CB, PPP2R1A, PPP4R1, PPP4R3A, PPP6R2, PRCD, PRDM4, PRICKLE1, PRKACB, PRKAG2, PRNP, PROCR, PSD3, PSMD3, PTCH1, PTER, PTGFR, PTHLH, PTPN14, PTPN18, PTPRK, PTPRN, PTPRR, PTS,
PURB, PXDN, RAB11B, RAB21, RAB2A, RAB3B, RAB5A, RAB5IF, RALBP1, RALGPS2, RANBP9, RAP2B, RAPGEF2, RAPGEF6, RARG, RASAL2, RASSF1, RB1, RBBP6, RBBP8, RBFOX2, RBM12, RBM18, RBM3, RBM42,
RBMS1, RBMS3, RC3H2, RCBTB2, RDX, RELA, REPIN1, REST, RFX1, RHBDF2, RHEB, RHOC, RHOG, RIN2, RIPK2, RNF11, RNF139, RNF19A, RNF24, RNF26, RNF7, RNPEPL1, ROCK1, ROS1, RPL36A,
RPL36AL, RPP14, RPP38, RPRD1A, RPTOR, RRAS, RRM1, RRP1, RRP1B, RTN4, RUNX1, RUNX2, RWDD4, S1PR3, SAMD12, SATB2, SBF1, SCG2, SCG5, SCLT1, SCN1B, SDC4, SDK1, SEC14L1, SEC16A,
SEC23A, SEC23B, SEC24D, SEC61B, SENP2, SERAC1, SERTAD3, SETD7, SFXN3, SGMS2, SGO2, SGTA, SH2B3, SH2D5, SH3BP4, SH3RF1, SHISAL1, SIN3B, SKAP2, SKIC2, SKIL, SLC10A3, SLC13A3, SLC14A1, SLC16A3,
SLC25A37, SLC25A46, SLC31A1, SLC35A5, SLC35B3, SLC35E1, SLC35F5, SLC38A1, SLC39A13, SLC46A3, SLC4A7, SLC61A1, SLC7A6, SMAD2, SMAD3, SMARCD3, SMARCE1, SMCHD1, SMURF2, SNAP25, SNAPC1, SND1, SNX18, SOCS3, SOCS4,
SOX12, SOX9, SPAG4, SPATS2L, SPG7, SPIRE1, SPRED2, SPTAN1, SRM, SRP54, SRRM2, SRSF1, SRSF5, SRSF6, SS18, SSBP1, SSC5D, SSX2IP, ST6GALNAC4, STAMBPL1, STARD3NL, STAT3, STAT5B, STC2, STIM1,
STK16, STK4, STX4, STXBP2, STYX, SUMO3, SUN1, SUPT5H, SUSD1, SYNJ2, SYT1, TAB2, TACC2, TACC3, TAF2, TAF7, TAOK2, TAOK3, TAX1BP3, TBC1D10B, TBC1D23, TBP, TCEAL1, TCEAL3, TCEAL5,
TEAD1, TENT5A, TET2, TEX14, TGFB2, THAP4, THBD, THBS2, THOC1, THUMPD1, TIFA, TINF2, TJP1, TJP2, TLK1, TLN1, TM9SF1, TMBIM1, TMEM164, TMEM165, TMEM167B, TMEM183A, TMEM183BP, TMEM200A, TMEM200B,
TMEM201, TMEM217, TMEM217B, TMEM218, TMEM250, TMEM263, TMEM40, TMEM92, TNFRSF12A, TNIP2, TOB2, TOP2B, TOR2A, TP53INP2, TPM4, TPRA1, TRA2A, TRAK1, TRAPPC8, TRIM26, TRIM28, TRIM8, TRIML2, TRMO, TRMT61A,
TRNT1, TROAP, TSC1, TSC22D2, TSHZ1, TSPAN5, TTC3, TTC7A, TTK, TTL, TUBB, TUBB2A, TUBB6, TWSG1, TXLNA, TXNL4B, U2AF1L4, UBA5, UBAP1, UBAP2, UBE2D1, UBE2H, UBE2J1, UBE2J2, UBE2S,
UBN1, UBN2, UGDH, UNKL, USP37, USP38, USP42, VANGL1, VAPA, VAPB, VASP, VCAN, VEGFA, VGLL4, VIT, VPS37B, VPS4B, WBP4, WDR1, WDR20, WDR33, WDR36, WDR47, WDR5, WEE1,
WIPF1, WIPF2, WIZ, WNT5B, WTAP, XAF1, XBP1, XRCC4, YAP1, YEATS2, YES1, YIF1B, YKT6, YPEL5, YTHDF3, YWHAG, YWHAH, YWHAQ, YY1, ZBTB35, ZBTB38, ZC3H7A, ZC3H7B, ZDHHC2, ZDHHC9,
ZFHX4, ZFP41, ZMAT4, ZMYND11, ZMYND19, ZNF266, ZNF275, ZNF280D, ZNF367, ZNF410, ZNF438, ZNF507, ZNF521, ZNF561, ZNF562, ZNF574, ZNF583, ZNF607, ZNF639, ZNF668, ZNF697, ZNF703, ZNF827, ZNG1A, ZNG1B,
ZNG1C, ZNG1E, ZNG1F, ZYX

Study: PMC9314667
